microRNA set: SETDB1
Species: Homo sapiens
Database: miEAA, TransmiR Transcription factors precursor

microRNAs (68):
hsa-mir-6070, hsa-mir-3183, hsa-mir-10396a, hsa-mir-548u, hsa-mir-4504, hsa-mir-1202, hsa-mir-1228, hsa-mir-5586, hsa-mir-3620, hsa-mir-3664, hsa-mir-941-4, hsa-mir-454, hsa-mir-3940, hsa-mir-7850, hsa-mir-663a, hsa-mir-658, hsa-mir-6815, hsa-mir-633, hsa-mir-3975, hsa-mir-5087, hsa-mir-6752, hsa-mir-941-1, hsa-mir-3618, hsa-mir-1306, hsa-mir-340,
hsa-mir-374a, hsa-mir-1182, hsa-mir-186, hsa-mir-545, hsa-mir-548ar, hsa-mir-578, hsa-mir-626, hsa-mir-6131, hsa-mir-598, hsa-mir-12136, hsa-mir-2392, hsa-mir-5088, hsa-mir-6736, hsa-mir-4485, hsa-mir-6760, hsa-mir-3675, hsa-mir-3648-2, hsa-mir-941-3, hsa-mir-4273, hsa-mir-3130-2, hsa-mir-548aj-2, hsa-mir-595, hsa-mir-1288, hsa-mir-941-5, hsa-mir-6874,
hsa-mir-12127, hsa-mir-5588, hsa-mir-941-2, hsa-mir-10527, hsa-mir-1244-4, hsa-mir-301a, hsa-mir-3157, hsa-mir-6728, hsa-mir-5692c-2, hsa-mir-4749, hsa-mir-3128, hsa-mir-1296, hsa-mir-609, hsa-mir-6733, hsa-mir-548b, hsa-mir-4716, hsa-mir-3611, hsa-mir-4520-2
